Organism: Macaca mulatta
Source: Gene Ontology annotations
Aspect: cellular component
Evidence codes: IBA biological aspect of ancestor; IEA electronic annotation

Genes annotated directly (2):
- ITGB7: part of, IEA
- ITGA4: part of, IBA; IEA

GO term: integrin alpha4-beta7 complex
An integrin complex that comprises one alpha4 subunit and one beta7 subunit.
Identifier: GO:0034669
Synonyms: alpha4-beta7 integrin complex
Parent terms: is a integrin complex
